# otosclerosis 11

Organism: Rattus norvegicus
Source: Alliance of Genome Resources disease annotations
Evidence codes: IEA electronic annotation

An otosclerosis that is characterized by onset of progressive hearing loss in the second to third decade of life and that has material basis in the locus associated with Forkhead Box L1 gene (FOXL1) on chromosome 16q24.

Associated genes (1):
- Foxl1 (forkhead box L1): implicated via orthology, IEA based on FOXL1 (Hsa)

Identifier: DOID:0060928
Synonyms: OTSC11
Parent terms: is a otosclerosis
